# methyl-CpG binding

Organism: Homo sapiens
Source: miEAA, miRPathDB GO Molecular function mature

microRNAs (2):
hsa-miR-19a-3p hsa-miR-346
